Organism: Saccharomyces cerevisiae
Source: Enrichr library PPI Hub Proteins
Set type: proteins that physically interact with the named protein or belong to its complex
Resource: http://amp.pharm.mssm.edu/X2K

Genes (493):
GIM3 UAF30 ALG9 APM1 MRPL37 MSG5 NOP56 APL4 PPR1 FEN2 RKM4 MER1 MHT1 MRPL22 NMD5 SAM35 RBS1 PET100 AMA1 NMD2 NUP2 PAU20 RRT13 INP52 BUD28
ATP3 APN2 HDA2 MES1 MSH5 SET1 ECM27 GTT3 OYE2 YFH7 UBA2 ATG9 NOG2 GOS1 STL1 SIS2 CHL1 NOP8 DBP7 SDL1 SNM1 DLT1 MNN1 HXT15 YEH2
YHC1 CSI1 RIX1 PMS1 GAT2 KCS1 ERV25 RPL11B SCW4 PNS1 NAB3 SLH1 MSH2 ASI3 FKH1 MSS116 GDH1 ERG27 BCY1 FRE8 VTC3 RPO21 YAK1 BZZ1 LHP1
WHI2 FDH1 PGM1 STB3 TCO89 NOP4 PRP16 SKG6 NPL4 SRL3 CAJ1 MIC27 ATM1 SOL3 SPS2 CHS3 RPD3 BUD20 GCD14 SCS7 DIA4 LUC7 ARL3 RTT107 CAB3
DIA3 SRB2 TCA17 PMT7 SEC10 COG6 HBT1 VPS15 SAM50 AST1 RLM1 MRPL35 VPS16 VAC7 RPL40A SAP30 VPS24 STP2 PPX1 MET30 NTA1 TMA46 ESC2 CRS5 MPS1
DTD1 SAS2 HMG2 KAR3 CDC15 CSE4 MCH5 TRE2 SPN1 RCN1 AKR2 VAS1 MET10 KTR6 SYM1 LCB1 YVH1 CYB2 PMP3 TMA23 SSO2 SUB1 COG3 PRD1 UBP7
CPR3 LOA1 HLJ1 CTF3 SEC63 RPP1A RRG1 RPC82 DSK2 MGR3 FCP1 ATE1 THI12 SAM2 HOT13 PEP4 PRP39 SHR3 COQ3 PEX30 DFG5 IKI1 PHR1 TRK2 OCA2
RED1 ATH1 RRT16 SSM4 PHM8 SNO3 SSK2 MLC2 AAD15 SPS22 ESS1 SEC7 ZRT1 MAL31 SWD3 COS2 PEX8 QCR9 DOT5 VEL1 PAC11 THI22 CAF4 LIN1 MIR1
BRN1 CCA1 SQS1 PFA5 FMP32 MFB1 CPR4 COQ5 PLC1 ETR1 MGR2 INP51 RAD30 CLD1 LSP1 SLU7 YPT1 CLB5 SPO12 VPS69 PET8 UBP1 CKS1 BUD19 MRPS8
ALG5 PRE2 MCK1 YRR1 MDJ1 BIT2 DIP5 BUD4 DPL1 RPS31 PHD1 RSC58 LEU3 NAS2 IOC4 FAR8 CDC73 SPP2 NAT3 NCS2 MATA2 CIT1 SRP68 YSY6 RAD3
HSL7 GLE1 RAX1 RSA3 ECM33 HER1 MRPS18 HPA2 STP1 ISC1 SNQ2 YIG1 POS5 YDC1 AAD14 MRP1 TAF9 PIS1 BUD16 RPH1 AGA1 MSD1 BRE2 FRA1 COX6
YET3 SFG1 RPS14B MMS2 SDH8 SUL2 PAC10 SSK1 DBP1 RCK2 MSH1 SDO1 TPK2 ATP20 NDL1 ALP1 CCT6 YPT10 HIR2 ECM30 FIG2 STE50 PSR2 BIO5 APE2
FPS1 VTC1 RFM1 NUP100 CET1 RPL27A MSI1 CTP1 RAD5 GND2 DPB2 SEC8 PCL1 YME1 CDC39 ALG2 MSH3 TIR2 RIA1 ATP14 ECM34 PKP2 TSA1 TRM13 MDG1
HRR25 PAM17 SCP1 RRP6 ZPR1 MIM1 KAP114 TRM112 STE11 RCO1 SCO1 TIM23 APT2 IRC9 KAP120 NHX1 TYE7 RSM19 FDC1 MEI5 RPL8B PET122 HSF1 BUB1 RHO1
MMS22 AGP3 SDH2 STO1 DAL4 IML1 VPS72 VPS68 HXT5 POP5 HOM2 SRP102 IKI3 FAL1 PAU6 ORM2 CAB1 RDS3 BPL1 RFA1 GPI12 ASH1 SYC1 APN1 IRE1
SWM2 SUB2 HEM4 OPI1 ABM1 GYP5 PEX27 OCA6 NCP1 GPI2 VTC2 TY5B HSP82 STE5 PAC1 AHP1 VMA9 SHY1 PRS4 SSZ1 NUD1 EPL1 ULI1 ABF2 MDS3
HRD3 SHE9 OST6 SDC25 BIO4 GCR1 FCF2 YAH1 ARP7 PUS7 RSM25 COQ1 OPI10 SPO71 RFC3 GET2 UBP10 RAV2 MEP2 PFK1 PLP2 YEF1 GLO4 SLX9 PTP1
URC2 LRG1 IPL1 MFA2 PEX7 HHY1 MRPL51 SLI1 XKS1 MIX17 TFC8 HAL9 PRS3 DBP5 RAD33 KAR5 SAP4 MET22 SEC1 CSE1 SSD1 SYG1 NSL1 VIK1 AST2
PUT4 DSL1 UGO1 SNU13 GEP3 AIM45 SLF1 TTI1 CPA1 SMC2 NUM1 INO4 SSB2 MOD5 NDE1 ATC1 FUN14 CDC34 SLX8 RIM15 RNT1 FMP10 YSH1 SWC3 YRB1
NOC4 RPS13 POL1 PHO12 COS9 FIT2 AXL2 ATP4 YIF1 SLY41 ATG18 FAR11 CRF1 RRG8 KTR7 PEX10 TES1 CDC23

Gene set: UBC7
